SUMO-specific endopeptidase activity
Macaca mulatta, Gene Ontology annotations

Catalysis of the hydrolysis of peptide bonds between an alpha-carboxyl group and an alpha-amino group within the small conjugating protein SUMO.

Identifier: GO:0070139
Parent terms: is a ubiquitin-like protein-specific endopeptidase activity
Aspect: molecular function
Evidence codes: IBA biological aspect of ancestor; IEA electronic annotation

Genes annotated directly (4):
- SENP1 (SUMO specific peptidase 1): enables, IEA
- SENP2 (SUMO specific peptidase 2): enables, IEA
- SENP6 (SUMO specific peptidase 6): enables, IBA; IEA
- SENP7 (SUMO specific peptidase 7): enables, IBA; IEA
